Organism: Homo sapiens
Source: DisGeNET, all sources
Class: Disease or Syndrome

Score 0.3 or more (36):
- DNAAF3 (dynein axonemal assembly factor 3)
- DRC1 (dynein regulatory complex subunit 1)
- DNAI1 (dynein axonemal intermediate chain 1)
- ODAD3 (outer dynein arm docking complex subunit 3)
- ODAD2 (outer dynein arm docking complex subunit 2)
- FOXJ1 (forkhead box J1)
- DNAAF4 (dynein axonemal assembly factor 4)
- CCDC40 (coiled-coil domain 40 molecular ruler complex subunit)
- RSPH1 (radial spoke head component 1)
- DNAH9 (dynein axonemal heavy chain 9)
- DNAAF11 (dynein axonemal assembly factor 11)
- ZMYND10 (zinc finger MYND-type containing 10)
- ODAD1 (outer dynein arm docking complex subunit 1)
- DNAH1 (dynein axonemal heavy chain 1)
- CFAP300 (cilia and flagella associated protein 300)
- DRC2 (dynein regulatory complex subunit 2)
- DNAAF6 (dynein axonemal assembly factor 6)
- CFAP221 (cilia and flagella associated protein 221)
- DNAAF19 (dynein axonemal assembly factor 19)
- DRC4 (dynein regulatory complex subunit 4)
- RPGR (retinitis pigmentosa GTPase regulator)
- SPAG1 (sperm associated antigen 1)
- OFD1 (OFD1 centriole and centriolar satellite protein)
- STK36 (serine/threonine kinase 36)
- HYDIN (HYDIN axonemal central pair apparatus protein)
- DNAAF5 (dynein axonemal assembly factor 5)
- CFAP298 (cilia and flagella associated protein 298)
- SPEF2 (sperm flagellar and cilia associated 2)
- ODAD4 (outer dynein arm docking complex subunit 4)
- RSPH3 (radial spoke head 3)
- MCIDAS (multiciliate differentiation and DNA synthesis associated cell cycle protein)
- DNAH5 (dynein axonemal heavy chain 5)
- CCNO (cyclin O)
- LRRC56 (leucine rich repeat containing 56)
- GAS2L2 (growth arrest specific 2 like 2)
- DNAJB13 (DnaJ heat shock protein family (Hsp40) member B13)

Score 0.1 to 0.3 (6):
DNAH11, CCDC39, DNAI2, AP1B1, SLIT2, CIROZ

Score below 0.1, mostly text-mined (25):
- RSPH9 (radial spoke head component 9)
- PCBD1 (pterin-4 alpha-carbinolamine dehydratase 1)
- NME8 (NME/NM23 family member 8)
- AK7 (adenylate kinase 7)
- DNAAF1 (dynein axonemal assembly factor 1)
- RSPH4A (radial spoke head component 4A)
- ACVR2B (activin A receptor type 2B)
- CDO1 (cysteine dioxygenase type 1)
- CFTR (CF transmembrane conductance regulator)
- DNAH6 (dynein axonemal heavy chain 6)
- MBL2 (mannose binding lectin 2)
- RFX1 (regulatory factor X1)
- DYNLT2 (dynein light chain Tctex-type 2)
- TXN (thioredoxin)
- NME5 (NME/NM23 family member 5)
- DPCD (deleted in primary ciliary dyskinesia homolog (mouse))
- SIT1 (signaling threshold regulating transmembrane adaptor 1)
- NME7 (NME/NM23 family member 7)
- NTM (neurotrimin)
- CDON (cell adhesion associated, oncogene regulated)
- CHD7 (chromodomain helicase DNA binding protein 7)
- DNAH7 (dynein axonemal heavy chain 7)
- WDR19 (WD repeat domain 19)
- DNAL1 (dynein axonemal light chain 1)
- TEKT1 (tektin 1)

Disease: Kartagener Syndrome
UMLS: C0022521
